# caspase binding

Organism: Drosophila melanogaster
Source: Gene Ontology annotations
Aspect: molecular function
Evidence codes: IBA biological aspect of ancestor; IEA electronic annotation; IPI physical interaction

Binding to a caspase family protein.

Genes annotated directly (4):
- Fadd (Fas-associated death domain): enables, IBA
- eIF3m (eukaryotic translation initiation factor 3 subunit m): enables, IPI with Dronc, Dark PMID:23913920
- Diap1 (Death-associated inhibitor of apoptosis 1): enables, IPI with Dcp-1 PMID:16485033; IPI with Drice PMID:16485033; IEA
- Diap2 (Death-associated inhibitor of apoptosis 2): enables, IPI with Drice PMID:16485033; IEA

Identifier: GO:0089720
Parent terms: is a protease binding
